# immunodeficiency 73b with defective neutrophil chemotaxis and lymphopenia

Organism: Rattus norvegicus
Source: Alliance of Genome Resources disease annotations
Evidence codes: IEA electronic annotation

A combined immunodeficiency characterized by onset of recurrent infections in infancy or early childhood and variable immune system abnormalities including B- and T-cell lymphopenia, decreased immunoglobulin subsets, decreased TCR excision circles and dysfunctional T cells, decreased NK cells, neutropenia, and impaired neutrophil chemotaxis that has material basis in heterozygous gain-of-function mutation in the RAC2 gene on chromosome 22q13.1.

Associated genes (1):
- Rac2 (Rac family small GTPase 2): implicated via orthology, IEA based on RAC2 (Hsa), Rac2 (Mmu)

Identifier: DOID:0112061
Synonyms: IMD73B; Immunodeficiency 73B
Parent terms: is a autosomal dominant disease; is a combined immunodeficiency
